# hair cycle

Organism: Canis lupus familiaris
Source: Gene Ontology annotations
Aspect: biological process
Evidence codes: IEA electronic annotation

The cyclical phases of growth (anagen), regression (catagen), quiescence (telogen), and shedding (exogen) in the life of a hair; one of the collection or mass of filaments growing from the skin of an animal, and forming a covering for a part of the head or for any part or the whole of the body.

Genes annotated directly (2):
- DLX3 (distal-less homeobox 3): involved in, IEA
- KRT25 (keratin 25): involved in, IEA

Further genes annotated to more specific terms (14):
- ALX4 (ALX homeobox 4)
- BCL2 (BCL2 apoptosis regulator)
- FOXI3 (forkhead box I3)
- FZD3 (frizzled class receptor 3)
- HDAC1 (histone deacetylase 1)
- INHBA (inhibin subunit beta A)
- KRT27 (keratin 27)
- KRT28 (keratin 28)
- PLA2G10 (phospholipase A2 group X)
- RHBDF2 (rhomboid 5 homolog 2)
- SOX18 (SRY-box transcription factor 18)
- SOX9 (SRY-box transcription factor 9)
- TGFB2 (transforming growth factor beta 2)
- WNT10A (Wnt family member 10A)

Identifier: GO:0042633
Parent terms: is a molting cycle
Child terms with annotated genes: hair cycle process (16)
